Organism: Mus musculus
Source: miEAA, GO Annotations indirect mature

microRNAs (19):
- mmu-miR-34c-5p
- mmu-miR-3473c
- mmu-miR-712-5p
- mmu-miR-17-5p
- mmu-miR-202-3p
- mmu-miR-343
- mmu-miR-124-5p
- mmu-miR-5046
- mmu-miR-380-3p
- mmu-miR-146b-5p
- mmu-miR-202-5p
- mmu-miR-124-3p
- mmu-miR-34a-5p
- mmu-miR-34a-3p
- mmu-miR-3971
- mmu-miR-146a-3p
- mmu-miR-145a-5p
- mmu-miR-146a-5p
- mmu-miR-139-5p

microRNA set: negative regulation of photoreceptor cell differentiation (GO:0046533)
